Set: GOBP_ELASTIC_FIBER_ASSEMBLY
Species: Homo sapiens
Database: MSigDB 2026.2.Hs, GO biological process
Description: elastic fiber assembly
Exact source: GO:0048251

Members (11):
ATP7A, COL3A1, EFEMP2, EMILIN1, FBLN5, FBN1, LOX, LTBP4, MFAP4, MYH11, TNXB
